Gene class: Elevated expression in brain (tissue) (part 4 of 4)
Species: Homo sapiens
Database: Human Protein Atlas

Genes, continued:
- ANKRD18B (ankyrin repeat domain 18B): (tissue enhanced, 7.7 nTPM)
- CCDC85B: (tissue enhanced, 367.2 nTPM)
- ANKRD13B: (tissue enriched, 44.3 nTPM)
- PTH2: (tissue enhanced, 1.0 nTPM)
- CDKN2D: (group enriched, 127.7 nTPM)
- TMC6: (tissue enhanced, 51.3 nTPM)
- RGS7: (tissue enriched, 22.3 nTPM)
- TRIM7 (tripartite motif containing 7): (tissue enhanced, 52.4 nTPM)
- ADCYAP1: (tissue enhanced, 11.5 nTPM)
- SLC1A2 (solute carrier family 1 member 2): (tissue enriched, 1024.9 nTPM)
- KCNAB3: (tissue enhanced, 34.2 nTPM)
- HAGHL: (tissue enhanced, 36.3 nTPM)
- RTN1: (tissue enriched, 444.9 nTPM)
- DCC: (tissue enhanced, 3.0 nTPM)
- FRMPD3: (tissue enhanced, 3.6 nTPM)
- BRINP2: (group enriched, 27.2 nTPM)
- FZD9: (tissue enhanced, 5.3 nTPM)
- C3orf18: (tissue enhanced, 54.9 nTPM)
- SYT12 (synaptotagmin 12): (group enriched, 49.4 nTPM)
- SIRT2 (sirtuin 2): (group enriched, 492.9 nTPM)
- TMEM158: (tissue enhanced, 82.8 nTPM)
- SEMA6B: (tissue enhanced, 71.3 nTPM)
- ATP2B2: (tissue enhanced, 88.0 nTPM)
- JAKMIP1: (tissue enriched, 70.0 nTPM)
- KCNC4: (tissue enhanced, 18.7 nTPM)
- FGFBP3: (tissue enhanced, 10.2 nTPM)
- HMX2: (group enriched, 1.7 nTPM)
- PCSK6: (tissue enhanced, 108.7 nTPM)
- ADAMTS16 (ADAM metallopeptidase with thrombospondin type 1 motif 16): (tissue enhanced, 7.8 nTPM)
- HID1: (tissue enhanced, 146.5 nTPM)
- GPRIN1: (tissue enhanced, 21.2 nTPM)
- MCF2L2: (tissue enhanced, 32.6 nTPM)
- MAB21L1: (group enriched, 30.3 nTPM)
- MMP17: (tissue enhanced, 49.9 nTPM)
- FCHO1: (tissue enhanced, 23.8 nTPM)
- SYT13: (tissue enhanced, 43.7 nTPM)
- DACT2: (tissue enhanced, 19.2 nTPM)
- SEMA5B: (tissue enhanced, 14.1 nTPM)
- ENSG00000260643: (tissue enhanced, 19.1 nTPM)
- LHX6 (LIM homeobox 6): (tissue enhanced, 13.9 nTPM)
- PKIB: (tissue enhanced, 248.3 nTPM)
- SLC1A4: (tissue enhanced, 49.2 nTPM)
- FLRT1: (tissue enhanced, 6.9 nTPM)
- ZNF519: (tissue enhanced, 4.8 nTPM)
- NEUROD2: (tissue enriched, 99.0 nTPM)
- GPR55: (tissue enhanced, 3.5 nTPM)
- PTGDS: (tissue enhanced, 3337.6 nTPM)
- DLX1: (tissue enriched, 16.9 nTPM)
- C1orf198: (tissue enhanced, 144.0 nTPM)
- DTNA: (group enriched, 204.2 nTPM)
- MAGEL2: (group enriched, 14.6 nTPM)
- GPM6A: (tissue enriched, 614.0 nTPM)
- LBHD2: (tissue enhanced, 9.7 nTPM)
- TRIM17: (group enriched, 45.2 nTPM)
- PRRT1: (tissue enriched, 67.2 nTPM)
- CAMK2N1: (tissue enriched, 582.0 nTPM)
- C6orf141: (tissue enhanced, 8.0 nTPM)
- UNC13C: (tissue enhanced, 40.2 nTPM)
- UNC80: (group enriched, 29.7 nTPM)
- KCNIP2: (tissue enhanced, 247.2 nTPM)
- LINGO4: (tissue enhanced, 6.3 nTPM)
- SALL3: (group enriched, 8.5 nTPM)
- SNORC: (group enriched, 88.1 nTPM)
- ABCA3: (tissue enhanced, 38.5 nTPM)
- FRS3: (tissue enhanced, 27.8 nTPM)
- PADI2: (tissue enhanced, 236.1 nTPM)
- SLC30A3 (solute carrier family 30 member 3): (group enriched, 30.3 nTPM)
- R3HDM1: (tissue enhanced, 62.7 nTPM)
- SLC1A3 (solute carrier family 1 member 3): (group enriched, 527.4 nTPM)
- NCAN: (tissue enriched, 98.5 nTPM)
- TMEM74B: (tissue enhanced, 27.3 nTPM)
- SORCS2: (tissue enhanced, 16.6 nTPM)
- SPHKAP: (group enriched, 33.6 nTPM)
- KIF1A: (tissue enhanced, 121.5 nTPM)
- NACC2: (tissue enhanced, 62.3 nTPM)
- USP54: (tissue enhanced, 67.5 nTPM)
- HHIPL1 (HHIP like 1): (tissue enhanced, 9.5 nTPM)
- LARP6: (tissue enhanced, 123.6 nTPM)
- SNCG: (tissue enhanced, 638.1 nTPM)
- ZNF521: (tissue enhanced, 59.3 nTPM)
- RCOR2: (tissue enhanced, 6.2 nTPM)
- PRXL2B: (tissue enhanced, 41.2 nTPM)
- TENM1: (tissue enhanced, 18.1 nTPM)
- PCDHGA10: (tissue enriched, 14.9 nTPM)
- SLC25A18 (solute carrier family 25 member 18): (group enriched, 139.0 nTPM)
- SPEF1: (group enriched, 27.6 nTPM)
- NICOL1: (tissue enhanced, 149.7 nTPM)
- TBCB: (tissue enhanced, 386.0 nTPM)
- GAS7: (tissue enriched, 176.2 nTPM)
- TACR3: (group enriched, 1.2 nTPM)
- HAPLN2: (tissue enriched, 659.7 nTPM)
- RYR3: (tissue enhanced, 33.4 nTPM)
- SYCE1: (group enriched, 17.7 nTPM)
- GABRA3: (group enriched, 16.4 nTPM)
- DUSP8: (tissue enhanced, 44.4 nTPM)
- GAREM2 (GRB2 associated regulator of MAPK1 subtype 2): (group enriched, 24.0 nTPM)
- FAM163B (family with sequence similarity 163 member B): (tissue enriched, 61.2 nTPM)
- LRP3 (LDL receptor related protein 3): (tissue enhanced, 76.5 nTPM)
- SOX14: (tissue enhanced, 1.7 nTPM)
- RPS6KA4 (ribosomal protein S6 kinase A4): (tissue enhanced, 54.3 nTPM)
- CAMK4: (group enriched, 52.7 nTPM)
- HTR1D: (group enriched, 6.2 nTPM)
- TAC1: (tissue enriched, 223.0 nTPM)
- PCDH8: (tissue enriched, 12.3 nTPM)
- DNAJC6: (group enriched, 90.0 nTPM)
- FAM90A1: (tissue enhanced, 6.6 nTPM)
- NPIPA2: (tissue enhanced, 22.2 nTPM)
- NLGN4X: (tissue enhanced, 11.8 nTPM)
- CLSTN2: (tissue enhanced, 19.7 nTPM)
- TTYH1: (tissue enriched, 418.6 nTPM)
- TRIL: (tissue enriched, 38.0 nTPM)
- PLP1: (tissue enriched, 10196.4 nTPM)
- SCN8A: (group enriched, 16.9 nTPM)
- PTPRZ1: (tissue enriched, 150.5 nTPM)
- DAB2IP: (tissue enhanced, 144.8 nTPM)
- HAP1: (tissue enhanced, 41.7 nTPM)
- SLC7A11: (tissue enhanced, 12.7 nTPM)
- C19orf73: (tissue enhanced, 7.1 nTPM)
- NCAM1: (tissue enhanced, 187.4 nTPM)
- SGTB: (tissue enhanced, 30.0 nTPM)
- LHFPL4: (group enriched, 17.2 nTPM)
- CHRNB2: (group enriched, 13.7 nTPM)
- LHPP: (tissue enriched, 388.9 nTPM)
- DPP6: (tissue enhanced, 55.9 nTPM)
- ITPRID1: (tissue enhanced, 2.4 nTPM)
- DOK6: (tissue enhanced, 16.9 nTPM)
- EZHIP (EZH inhibitory protein): (tissue enhanced, 1.7 nTPM)
- CENPVL2: (tissue enriched, 4.0 nTPM)
- WNT6: (tissue enhanced, 9.8 nTPM)
- MTCL1: (group enriched, 31.0 nTPM)
- FAM222A: (tissue enhanced, 50.4 nTPM)
- KALRN: (tissue enhanced, 40.4 nTPM)
- UTS2: (tissue enhanced, 6.4 nTPM)
- CHRM5: (tissue enriched, 7.1 nTPM)
- TRIM67: (group enriched, 8.3 nTPM)
- RBFOX3: (group enriched, 273.5 nTPM)
- KCNAB2: (tissue enhanced, 202.4 nTPM)
- S100B: (tissue enriched, 4757.1 nTPM)
- KCNF1: (group enriched, 45.3 nTPM)
- ADAMTS18: (group enriched, 13.8 nTPM)
- MAP4: (tissue enhanced, 890.0 nTPM)
- SULT4A1: (tissue enriched, 96.3 nTPM)
- PCYT1B: (tissue enhanced, 11.0 nTPM)
- ASPA: (tissue enhanced, 30.0 nTPM)
- HDAC11: (tissue enhanced, 93.9 nTPM)
- RTL1 (retrotransposon Gag like 1): (tissue enhanced, 4.2 nTPM)
- MPPED1 (metallophosphoesterase domain containing 1): (group enriched, 51.7 nTPM)
- ACOT7: (tissue enhanced, 140.7 nTPM)
- TAGLN3: (tissue enriched, 474.6 nTPM)
- TUBG2: (tissue enhanced, 120.4 nTPM)
- PACSIN1: (group enriched, 238.9 nTPM)
- FAM171A1: (tissue enhanced, 97.5 nTPM)
- NRBP2: (tissue enhanced, 95.2 nTPM)
- SOX21: (group enriched, 12.1 nTPM)
- CNTN6: (tissue enhanced, 8.8 nTPM)
- KCNG2: (tissue enhanced, 2.5 nTPM)
- LRRC63: (tissue enhanced, 9.9 nTPM)
- PIANP: (tissue enriched, 143.4 nTPM)
- CCDC88B: (tissue enhanced, 85.3 nTPM)
- KCNJ4: (group enriched, 82.7 nTPM)
- DNAJC12: (tissue enhanced, 82.3 nTPM)
- ABCG4: (group enriched, 22.2 nTPM)
- CADM3: (tissue enriched, 323.0 nTPM)
- DTNB: (tissue enhanced, 24.4 nTPM)
- MAPK10: (tissue enhanced, 73.7 nTPM)
- ATP13A2: (tissue enhanced, 98.1 nTPM)
- FNDC9 (fibronectin type III domain containing 9): (group enriched, 27.1 nTPM)
- CASKIN1: (tissue enriched, 57.3 nTPM)
- MAGED4B: (tissue enhanced, 43.8 nTPM)
- PTCHD1: (tissue enhanced, 11.1 nTPM)
- EFNB3: (tissue enhanced, 41.5 nTPM)
- DGKG: (tissue enhanced, 25.7 nTPM)
- PCDHA13: (tissue enhanced, 1.4 nTPM)
- TLX3: (tissue enriched, 24.0 nTPM)
- SFI1: (tissue enhanced, 25.5 nTPM)
- ARFGEF3: (tissue enhanced, 20.1 nTPM)
- ANKRD65: (tissue enhanced, 38.7 nTPM)
- BAHCC1: (tissue enhanced, 23.6 nTPM)
- BCAN (brevican): (tissue enriched, 236.6 nTPM)
- SLC6A15: (tissue enhanced, 13.0 nTPM)
- TMEM151B: (tissue enriched, 135.4 nTPM)
- UNC5D: (tissue enhanced, 4.8 nTPM)
- NTRK3: (group enriched, 27.9 nTPM)
- SLC8A3: (group enriched, 8.6 nTPM)
- ICA1L: (tissue enhanced, 24.0 nTPM)
- KIAA1549L: (group enriched, 20.8 nTPM)
- RHEBL1: (tissue enhanced, 4.2 nTPM)
- PITX3: (tissue enhanced, 3.3 nTPM)
- NWD2: (tissue enhanced, 3.8 nTPM)
- TMEM271: (tissue enhanced, 19.6 nTPM)
- PCDHA9: (tissue enhanced, 1.0 nTPM)
- YWHAG: (tissue enhanced, 355.0 nTPM)
- KCNG3: (tissue enhanced, 1.0 nTPM)
- ARHGEF9: (tissue enhanced, 68.4 nTPM)
- CEP170: (group enriched, 22.8 nTPM)
- SEZ6: (tissue enriched, 109.8 nTPM)
- PGM2L1: (tissue enhanced, 37.1 nTPM)
- ELMOD1: (group enriched, 51.8 nTPM)
- CLEC19A: (tissue enhanced, 1.3 nTPM)
- COLGALT2: (tissue enhanced, 25.7 nTPM)
- KCNIP4: (tissue enhanced, 36.4 nTPM)
- PPP2R5B (protein phosphatase 2 regulatory subunit B'beta): (tissue enriched, 112.8 nTPM)
- RSPO4: (tissue enhanced, 8.2 nTPM)
- PPP4R4: (tissue enhanced, 15.1 nTPM)
- BEAN1: (tissue enhanced, 3.4 nTPM)
- LDLRAP1: (tissue enhanced, 79.7 nTPM)
- C12orf76: (tissue enhanced, 39.2 nTPM)
- FUT9: (group enriched, 16.0 nTPM)
- MTSS2: (tissue enhanced, 289.4 nTPM)
- ABAT: (tissue enhanced, 128.7 nTPM)
- DBNDD1: (tissue enhanced, 91.5 nTPM)
- TBC1D3H: (group enriched, 1.7 nTPM)
- GRIK2: (group enriched, 10.0 nTPM)
- GPR27: (tissue enhanced, 36.2 nTPM)
- CAMK1G: (tissue enhanced, 48.1 nTPM)
- PEA15: (tissue enriched, 1945.8 nTPM)
- GPRC5B: (tissue enhanced, 213.2 nTPM)
- UBE2QL1 (ubiquitin conjugating enzyme E2 QL1): (group enriched, 33.7 nTPM)
- CDH20: (tissue enhanced, 17.3 nTPM)
- SAPCD2: (tissue enhanced, 12.8 nTPM)
- ADIPOR2: (tissue enhanced, 121.3 nTPM)
- TMEM200C: (tissue enhanced, 3.2 nTPM)
- SYN2: (tissue enriched, 119.7 nTPM)
- RND1: (tissue enhanced, 48.8 nTPM)
- BMERB1: (tissue enhanced, 190.4 nTPM)
- PHYHIP: (tissue enriched, 347.1 nTPM)
- SLCO1A2: (tissue enhanced, 15.0 nTPM)
- GDAP1L1: (group enriched, 61.9 nTPM)
- PPP1R9B: (tissue enhanced, 107.1 nTPM)
- TAFA1: (tissue enhanced, 18.3 nTPM)
- RUFY2: (tissue enhanced, 31.3 nTPM)
- CXXC4: (tissue enhanced, 6.6 nTPM)
- PKP4 (plakophilin 4): (tissue enriched, 336.1 nTPM)
- SPMIP1 (sperm microtubule inner protein 1): (tissue enhanced, 22.8 nTPM)
- MAPK8IP3: (tissue enhanced, 184.1 nTPM)
- SNCB: (group enriched, 562.7 nTPM)
- GRID2IP: (tissue enhanced, 2.4 nTPM)
- SLC16A8: (tissue enhanced, 2.4 nTPM)
- CALHM1: (tissue enhanced, 1.9 nTPM)
- TMEM120B: (tissue enhanced, 45.9 nTPM)
- TMC1: (tissue enhanced, 1.1 nTPM)
- IGSF21: (tissue enriched, 97.3 nTPM)
- TMCC2: (tissue enhanced, 29.0 nTPM)
- WFIKKN1: (tissue enhanced, 5.0 nTPM)
- KCNK4: (tissue enriched, 13.3 nTPM)
- NBPF20: (tissue enhanced, 2.6 nTPM)
- MAP7 (microtubule associated protein 7): (tissue enhanced, 85.6 nTPM)
- GPR162: (tissue enhanced, 143.5 nTPM)
- KCNJ6: (tissue enhanced, 5.0 nTPM)
- PLD6: (tissue enhanced, 21.2 nTPM)
- SNURF: (tissue enhanced, 90.4 nTPM)
- PCDHGC3: (tissue enhanced, 360.0 nTPM)
- GPRIN2: (tissue enhanced, 9.1 nTPM)
- EPHB1: (tissue enhanced, 19.3 nTPM)
- STRC: (tissue enriched, 40.6 nTPM)
- TRIM11: (tissue enhanced, 61.0 nTPM)
- TUBB4A: (tissue enriched, 1155.6 nTPM)
- PLXNB3: (tissue enhanced, 85.1 nTPM)
- RNF220: (group enriched, 85.5 nTPM)
- ANLN: (tissue enriched, 163.3 nTPM)
- B4GAT1: (tissue enhanced, 207.3 nTPM)
- P2RY12: (tissue enriched, 41.9 nTPM)
- NPAS1 (neuronal PAS domain protein 1): (tissue enhanced, 10.4 nTPM)
- HPDL: (tissue enhanced, 4.0 nTPM)
- TMEM169: (tissue enhanced, 5.9 nTPM)
- AMPH: (group enriched, 51.0 nTPM)
- ENC1 (ectodermal-neural cortex 1): (tissue enriched, 279.1 nTPM)
- NEUROD1: (group enriched, 166.9 nTPM)
- CLDN9: (tissue enhanced, 27.1 nTPM)
- ANKRD40: (tissue enhanced, 196.0 nTPM)
- TTLL7: (tissue enhanced, 26.7 nTPM)
- LIMK1: (tissue enhanced, 87.1 nTPM)
- CNKSR2: (group enriched, 35.0 nTPM)
- SLITRK1 (SLIT and NTRK like family member 1): (tissue enriched, 13.8 nTPM)
- CDH4 (cadherin 4): (group enriched, 12.7 nTPM)
- PAK1: (tissue enhanced, 118.6 nTPM)
- SYT2: (tissue enriched, 39.3 nTPM)
- PCDHA6: (tissue enhanced, 2.4 nTPM)
- BARHL1: (tissue enriched, 32.8 nTPM)
- CLEC9A: (tissue enhanced, 4.1 nTPM)
- PNCK (pregnancy up-regulated nonubiquitous CaM kinase): (tissue enhanced, 101.3 nTPM)
- ENSG00000288695: (tissue enhanced, 2.2 nTPM)
- OTOF: (group enriched, 20.8 nTPM)
- SOX2: (tissue enhanced, 71.9 nTPM)
- LUZP2 (leucine zipper protein 2): (group enriched, 16.6 nTPM)
- SPOCK2: (tissue enhanced, 218.8 nTPM)
- LRRTM2: (tissue enriched, 16.3 nTPM)
- EVI5L: (tissue enhanced, 41.4 nTPM)
- ZNF382: (tissue enhanced, 21.7 nTPM)
- PLEKHM2: (tissue enhanced, 159.3 nTPM)
- DRC5: (group enriched, 7.9 nTPM)
- PRR36: (group enriched, 46.0 nTPM)
- NPB: (tissue enriched, 16.2 nTPM)
- ESS2: (tissue enhanced, 4.7 nTPM)
- DCHS2: (tissue enhanced, 1.5 nTPM)
- GPR88: (tissue enriched, 73.7 nTPM)
- ELOVL2: (tissue enhanced, 20.3 nTPM)
- FGF14: (tissue enhanced, 9.6 nTPM)
- ADGRB2: (tissue enriched, 74.7 nTPM)
- EVI2A: (group enriched, 164.5 nTPM)
- SLC12A5: (tissue enhanced, 194.7 nTPM)
- PIRT: (tissue enhanced, 11.9 nTPM)
- OLFM3: (group enriched, 17.1 nTPM)
- TMEM144: (tissue enriched, 218.6 nTPM)
- CLDND1: (tissue enriched, 1440.2 nTPM)
- FLT3: (tissue enhanced, 8.9 nTPM)
- NKX6-1: (group enriched, 2.6 nTPM)
- BSN: (tissue enriched, 29.1 nTPM)
- LRRTM4: (group enriched, 11.3 nTPM)
- NGRN: (tissue enhanced, 402.7 nTPM)
- HSPA2: (tissue enhanced, 344.7 nTPM)
- SOX8: (tissue enriched, 92.6 nTPM)
- ERMN: (tissue enriched, 596.2 nTPM)
- SSTR1 (somatostatin receptor 1): (tissue enhanced, 8.8 nTPM)
- HS3ST4: (tissue enriched, 16.7 nTPM)
- SLX4 (SLX4 structure-specific endonuclease subunit): (tissue enhanced, 13.5 nTPM)
- TMEM179: (group enriched, 60.6 nTPM)
- ADGRL1: (tissue enhanced, 70.4 nTPM)
- SDC3: (tissue enhanced, 129.1 nTPM)
- CSRNP3 (cysteine and serine rich nuclear protein 3): (tissue enhanced, 9.3 nTPM)
- SLC24A2: (tissue enhanced, 25.6 nTPM)
- DOCK10: (tissue enhanced, 34.2 nTPM)
- DAB1: (tissue enhanced, 15.2 nTPM)
- DRGX: (group enriched, 1.9 nTPM)
- CYP46A1: (tissue enriched, 159.2 nTPM)
- INA: (group enriched, 116.7 nTPM)
- CDH18: (tissue enhanced, 16.4 nTPM)
- CHAD: (tissue enhanced, 34.2 nTPM)
- ANKRD34C: (tissue enhanced, 2.6 nTPM)
- PPM1E: (group enriched, 11.7 nTPM)
- APLN: (tissue enhanced, 29.4 nTPM)
- KCNT1: (tissue enhanced, 53.2 nTPM)
- ATOH7: (group enriched, 3.0 nTPM)
- SLC5A7: (tissue enhanced, 2.2 nTPM)
- DLGAP3: (tissue enriched, 43.8 nTPM)
- SPTBN4: (group enriched, 24.8 nTPM)
- DENND6B: (tissue enhanced, 25.0 nTPM)
- ERC2: (tissue enriched, 9.6 nTPM)
- PPP3CA: (tissue enhanced, 144.7 nTPM)
- GABRA1: (group enriched, 52.4 nTPM)
- ANO8: (tissue enhanced, 26.8 nTPM)
- DYNC1LI2: (tissue enhanced, 269.4 nTPM)
- PDZD4: (tissue enriched, 269.0 nTPM)
- LY6G5C: (tissue enhanced, 2.4 nTPM)
- CA8 (carbonic anhydrase 8 (inactive)): (tissue enhanced, 13.9 nTPM)
- ENPP6: (group enriched, 27.6 nTPM)
- PAGR1: (tissue enhanced, 54.3 nTPM)
- CHD5: (group enriched, 80.2 nTPM)
- DRD2: (group enriched, 62.0 nTPM)
- FAM86B1 (family with sequence similarity 86 member B1 (gene/pseudogene)): (tissue enhanced, 7.3 nTPM)
- CFAP90: (group enriched, 21.2 nTPM)
- KHDC3L: (tissue enhanced, 1.3 nTPM)
- DTNBP1: (tissue enhanced, 89.8 nTPM)
- GPR19: (tissue enhanced, 7.8 nTPM)
- NETO1: (group enriched, 25.4 nTPM)
- FBXW7: (tissue enhanced, 58.3 nTPM)
- OLIG2: (tissue enriched, 57.7 nTPM)
- FAM131A: (tissue enhanced, 96.5 nTPM)
- GRAMD1B: (tissue enhanced, 111.7 nTPM)
- CRYBB2: (tissue enhanced, 2.2 nTPM)
- DYNC1H1: (tissue enhanced, 15.0 nTPM)
- PTK2B: (tissue enhanced, 136.7 nTPM)
- NLGN1: (tissue enhanced, 11.9 nTPM)
- ATP1B2: (group enriched, 290.0 nTPM)
- NPAS4: (group enriched, 18.6 nTPM)
- SNPH: (tissue enriched, 72.8 nTPM)
- ENSG00000258674: (tissue enhanced, 9.1 nTPM)
- EN1: (group enriched, 8.5 nTPM)
- LRRN3: (tissue enhanced, 16.8 nTPM)
- SLC25A23: (tissue enriched, 364.2 nTPM)
- PCDHA1: (tissue enhanced, 1.9 nTPM)
- MARCKSL1: (tissue enhanced, 1097.7 nTPM)
- GABBR2: (tissue enriched, 62.4 nTPM)
- BEX5: (tissue enhanced, 150.4 nTPM)
- SNX32: (tissue enriched, 26.7 nTPM)
- CCDC85C: (tissue enhanced, 73.0 nTPM)
- ZSCAN1: (tissue enhanced, 10.0 nTPM)
- NXPH3: (tissue enhanced, 22.4 nTPM)
- TGFA: (tissue enhanced, 24.5 nTPM)
- CFC1: (tissue enhanced, 22.6 nTPM)
- SERPINI1 (serpin family I member 1): (group enriched, 303.7 nTPM)
- NKAIN4: (group enriched, 88.5 nTPM)
- SFXN5: (tissue enhanced, 74.7 nTPM)
- FAM13C: (tissue enhanced, 38.2 nTPM)
- SV2C: (tissue enriched, 16.6 nTPM)
- SCD5: (tissue enhanced, 293.9 nTPM)
- GRM3: (tissue enriched, 48.9 nTPM)
- ELAVL3: (tissue enriched, 145.3 nTPM)
- CLIP2 (CAP-Gly domain containing linker protein 2): (tissue enriched, 78.2 nTPM)
- LRP4: (tissue enhanced, 19.3 nTPM)
- SOWAHA: (group enriched, 142.5 nTPM)
- KCNV1: (tissue enriched, 12.7 nTPM)
- B3GNT4 (UDP-GlcNAc:betaGal beta-1,3-N-acetylglucosaminyltransferase 4): (tissue enhanced, 4.9 nTPM)
- DAAM2: (tissue enhanced, 145.9 nTPM)
- LHFPL1: (tissue enhanced, 2.5 nTPM)
- METRN: (tissue enhanced, 390.2 nTPM)
- ADGRL3: (tissue enhanced, 23.3 nTPM)
- KLRC2: (tissue enhanced, 9.0 nTPM)
- OLFM1: (tissue enriched, 906.9 nTPM)
- KCNH4: (tissue enriched, 6.9 nTPM)
- PPP2R2C: (tissue enhanced, 112.0 nTPM)
- ANKRD6: (tissue enhanced, 25.8 nTPM)
- SVOP: (group enriched, 25.2 nTPM)
- BHLHA9: (tissue enriched, 1.3 nTPM)
- PRLH: (tissue enhanced, 1.7 nTPM)
- TNFSF18: (tissue enhanced, 1.3 nTPM)
- CNNM1: (tissue enhanced, 13.2 nTPM)
- COL13A1: (tissue enhanced, 28.2 nTPM)
- AMBN: (tissue enhanced, 2.9 nTPM)
- PURG (purine rich element binding protein G): (tissue enhanced, 11.2 nTPM)
- PEX5L (peroxisomal biogenesis factor 5 like): (tissue enhanced, 46.5 nTPM)
- NEUROG2: (tissue enhanced, 2.1 nTPM)
- CELSR2: (tissue enhanced, 24.4 nTPM)
- CYP26B1 (cytochrome P450 family 26 subfamily B member 1): (tissue enhanced, 34.6 nTPM)
- ANKRD55: (tissue enhanced, 3.8 nTPM)
- RAB3A: (tissue enriched, 340.1 nTPM)
- HEY1: (tissue enhanced, 48.2 nTPM)
- GRM2: (tissue enriched, 4.6 nTPM)
- KIF26B: (tissue enhanced, 3.4 nTPM)
- APBB3: (tissue enhanced, 23.6 nTPM)
- ESPNL: (tissue enhanced, 4.2 nTPM)
- GP1BB: (tissue enriched, 92.5 nTPM)
- TPPP3: (tissue enhanced, 320.0 nTPM)
- ASRGL1: (tissue enhanced, 123.8 nTPM)
- SLC44A1: (tissue enhanced, 229.5 nTPM)
- MMD2: (tissue enriched, 28.0 nTPM)
- WDR17: (tissue enhanced, 10.8 nTPM)
- C1orf216: (tissue enhanced, 76.4 nTPM)
- HMSD: (tissue enriched, 30.9 nTPM)
- PACC1: (tissue enriched, 70.2 nTPM)
- ASPNAT: (group enriched, 93.1 nTPM)
- APBB1: (tissue enhanced, 192.4 nTPM)
- GCSH: (tissue enhanced, 134.4 nTPM)
- ACAP3: (tissue enhanced, 155.0 nTPM)
- HIGD1B: (tissue enhanced, 48.5 nTPM)
- FAM221A: (tissue enhanced, 30.1 nTPM)
- BOK: (tissue enhanced, 116.2 nTPM)
- SYT5: (group enriched, 106.0 nTPM)
- FGF13: (tissue enhanced, 64.9 nTPM)
- SRARP: (tissue enhanced, 6.9 nTPM)
- LRRC73: (group enriched, 12.2 nTPM)
- SPIRE2: (tissue enhanced, 24.9 nTPM)
- CCDC78: (tissue enhanced, 11.1 nTPM)
- PCSK1N: (group enriched, 782.7 nTPM)
- SRGAP3: (tissue enhanced, 35.0 nTPM)
- NXPH1: (group enriched, 26.8 nTPM)
- COX6A1: (tissue enhanced, 1831.8 nTPM)
- TIAM2: (tissue enhanced, 11.9 nTPM)
- AGPAT4: (tissue enriched, 53.1 nTPM)
- KCNK12: (tissue enriched, 10.2 nTPM)
- SLC6A17 (solute carrier family 6 member 17): (group enriched, 53.7 nTPM)
- ZFPM2: (tissue enhanced, 27.5 nTPM)
- TMEM160: (tissue enhanced, 99.9 nTPM)
- LCTL: (tissue enriched, 2.5 nTPM)
- CAMK2N2: (tissue enhanced, 89.1 nTPM)
- CAMK2A: (group enriched, 486.6 nTPM)
- ADGRB1 (adhesion G protein-coupled receptor B1): (tissue enriched, 46.0 nTPM)
- KCNH3: (group enriched, 71.6 nTPM)
- SYT3: (tissue enriched, 24.5 nTPM)
- NRSN1: (group enriched, 75.2 nTPM)
- SATB2: (group enriched, 13.1 nTPM)
- SMOC1: (tissue enhanced, 62.5 nTPM)
- TUBB2B: (tissue enriched, 596.1 nTPM)
- NPIPA6: (tissue enhanced, 545.9 nTPM)
- TSPAN7: (tissue enhanced, 677.1 nTPM)
- MADD: (tissue enhanced, 101.0 nTPM)
- NPIPA9 (nuclear pore complex interacting protein family member A9): (tissue enhanced, 597.3 nTPM)
- ZNF488: (group enriched, 61.2 nTPM)
- DDN: (group enriched, 234.0 nTPM)
- ZFYVE28: (tissue enriched, 60.2 nTPM)
- KCNJ9: (tissue enriched, 69.4 nTPM)
- CCDC85A: (tissue enhanced, 11.9 nTPM)
- MYT1L: (tissue enhanced, 28.6 nTPM)
- CHGB: (tissue enhanced, 663.8 nTPM)
- TMEM255A: (tissue enhanced, 28.9 nTPM)
- ARHGEF4: (tissue enhanced, 96.3 nTPM)
- SLC18A3: (tissue enriched, 5.2 nTPM)
- SHISA9: (tissue enhanced, 12.2 nTPM)
- HPCAL1: (tissue enriched, 410.9 nTPM)
- SCGN (secretagogin, EF-hand calcium binding protein): (tissue enhanced, 42.4 nTPM)
- CEP15 (centrosomal protein 15): (tissue enhanced, 59.2 nTPM)
- C11orf97: (group enriched, 10.4 nTPM)
- MAGEE1 (MAGE family member E1): (tissue enriched, 25.0 nTPM)
- SNTA1: (tissue enhanced, 193.1 nTPM)
- BACE1: (group enriched, 113.1 nTPM)
- AGBL4 (AGBL carboxypeptidase 4): (tissue enhanced, 4.5 nTPM)
- ASPHD1: (tissue enriched, 189.4 nTPM)
- LHX2: (group enriched, 82.0 nTPM)
- ROBO2: (tissue enhanced, 10.4 nTPM)
- SYNJ1: (tissue enhanced, 38.6 nTPM)
- B4GALNT1: (tissue enriched, 83.9 nTPM)
- SLCO1C1: (group enriched, 19.6 nTPM)
- GRIA1: (tissue enhanced, 54.8 nTPM)
- SOX3: (tissue enhanced, 3.3 nTPM)
- GPR52: (tissue enriched, 5.1 nTPM)
- PABPC1L2A: (tissue enriched, 10.5 nTPM)
- DLGAP2: (tissue enhanced, 6.1 nTPM)
- JAKMIP2: (tissue enhanced, 18.2 nTPM)
- RIMS2: (group enriched, 41.6 nTPM)
- ST18: (group enriched, 21.9 nTPM)
- RNF228: (tissue enhanced, 5.0 nTPM)
- NTRK2: (tissue enhanced, 233.3 nTPM)
- C2orf72: (group enriched, 5.9 nTPM)
- CNR1: (tissue enhanced, 18.6 nTPM)
- SOHLH1: (group enriched, 46.2 nTPM)
- CRHR1: (group enriched, 18.7 nTPM)
- GPR62: (tissue enriched, 22.8 nTPM)
- NFASC: (tissue enhanced, 32.2 nTPM)
- PCDHA12: (tissue enhanced, 1.6 nTPM)
- PCDHGC5: (tissue enriched, 28.2 nTPM)
- KLK6: (tissue enriched, 492.8 nTPM)
- SLC2A13: (tissue enhanced, 27.2 nTPM)
- HTR1A: (tissue enriched, 6.1 nTPM)
- RFPL2: (group enriched, 4.3 nTPM)
- KIAA0930: (tissue enhanced, 183.3 nTPM)
- VAMP2: (tissue enhanced, 463.9 nTPM)
- HMGCLL1: (tissue enhanced, 9.1 nTPM)
- HRH3: (tissue enriched, 51.9 nTPM)
- MATK: (tissue enhanced, 55.6 nTPM)
- FMNL2: (tissue enriched, 214.1 nTPM)
- SORCS3 (sortilin related VPS10 domain containing receptor 3): (tissue enhanced, 7.5 nTPM)
- NOL4: (tissue enhanced, 8.6 nTPM)
- SLC14A1: (tissue enhanced, 51.7 nTPM)
- KCNK9: (tissue enriched, 7.4 nTPM)
- C22orf42: (group enriched, 9.4 nTPM)
- CNP: (tissue enriched, 1112.6 nTPM)
- PLK5: (tissue enhanced, 32.4 nTPM)
- NEUROD6: (tissue enriched, 39.1 nTPM)
- SCN3A: (tissue enhanced, 8.6 nTPM)
- NOS1AP: (tissue enriched, 16.3 nTPM)
- NSMF: (tissue enriched, 654.1 nTPM)
- INSM2: (tissue enhanced, 2.0 nTPM)
- MTCL3: (tissue enhanced, 7.7 nTPM)
- CERS1: (tissue enriched, 163.8 nTPM)
- MPP3: (group enriched, 28.2 nTPM)
- ZNF337: (tissue enhanced, 72.1 nTPM)
- NECAP1: (tissue enhanced, 64.7 nTPM)
- DCLK3: (tissue enhanced, 4.8 nTPM)
- PRAG1 (PEAK1 related, kinase-activating pseudokinase 1): (tissue enhanced, 41.0 nTPM)
- AGAP2: (tissue enriched, 181.6 nTPM)
- PVALB: (tissue enhanced, 639.2 nTPM)
- GALNT17: (tissue enhanced, 65.0 nTPM)
- PRR35: (tissue enriched, 137.2 nTPM)
- BCL11A: (tissue enhanced, 49.4 nTPM)
- SHISAL1: (tissue enhanced, 27.1 nTPM)
- GABRA6: (tissue enriched, 185.8 nTPM)
- GPR158: (group enriched, 10.1 nTPM)
- MYRIP: (tissue enhanced, 34.9 nTPM)
- PCBP4: (tissue enhanced, 257.0 nTPM)
- RIMS4: (tissue enhanced, 40.4 nTPM)
- SYT9: (tissue enhanced, 8.4 nTPM)
- THRA: (tissue enriched, 400.8 nTPM)
- SLC25A22 (solute carrier family 25 member 22): (tissue enhanced, 120.1 nTPM)
- LRRC10B: (tissue enhanced, 59.2 nTPM)
- TMEM130: (tissue enhanced, 167.1 nTPM)
